positive regulation of secretion (GO:0051047)
Caenorhabditis elegans, WormEnrichr library GO Biological Process GeneRIF

Set type: genes linked to the term through PubMed papers that mention both

Genes (22):
- pmk-3 (Mitogen-activated protein kinase pmk-3;mitogen-activated protein kinase)
- sma-10 (Leucine-rich repeats and immunoglobulin-like domains protein sma-10)
- fpn-1.1 (Solute carrier family 40 member)
- sma-6 (Serine/threonine-protein kinase receptor sma-6)
- let-99 (Protein let-99)
- pinn-1 (Peptidyl-prolyl cis-trans isomerase)
- unc-8 (Degenerin unc-8)
- dapk-1 (Death-associated protein kinase dapk-1;non-specific serine/threonine protein kinase)
- unc-18 (Acetylcholine regulator unc-18)
- tom-1 (Lethal giant larvae homologue 2 domain-containing protein;V-SNARE coiled-coil homology domain-containing protein)
- daf-16 (Forkhead box protein O)
- unc-13 (Phorbol ester/diacylglycerol-binding protein unc-13;Protein kinase C)
- ced-3 (Cell death protein 3 subunit p17)
- skn-1 (BZIP domain-containing protein;Protein skinhead-1)
- dre-1 (F-box domain-containing protein;F-box protein dre-1)
- pros-1 (Homeobox protein prospero homolog 1)
- egl-1 (Programmed cell death activator egl-1)
- sydn-1 (Synaptic defective enhancer 1)
- lgl-1 (Lethal giant larvae homologue 2 domain-containing protein)
- blmp-1 (B lymphocyte-induced maturation protein 1 homolog)
- ced-4 (Cell death protein 4)
- ced-9 (Apoptosis regulator ced-9)
